GO term: dihydropyrimidine dehydrogenase (NADP+) activity
Species: Arabidopsis thaliana
Database: Gene Ontology annotations
Description: Catalysis of the reaction: 5,6-dihydrouracil + NADP+ = uracil + NADPH + H+.
Identifier: GO:0017113
Synonyms: dihydropyrimidine dehydrogenase activity
Parent terms: is a oxidoreductase activity, acting on the CH-CH group of donors, NAD or NADP as acceptor
Aspect: molecular function
Evidence codes: IBA biological aspect of ancestor; IEA electronic annotation; IMP mutant phenotype

Genes annotated directly (1):
- PYD1 (pyrimidine 1): enables, IMP PMID:19413687; IEA; IBA
